CDK7 (cyclin dependent kinase 7)
Homo sapiens, KEA3, Cheng.PPI library

Content: binding partners compiled by Cheng and colleagues

Interacting proteins (51):
AR, PRKCI, ESR1, CDK1, LASP1, ANXA2, H1-1, GTF2H4, CCNH, MNAT1, CDK19, VDR, WRN, CDK5, TAF7, GTF2H5, E2F1, MTA1, CCT2, HDAC2, CDC37, THRA, TCEA1, MCM7, CDK11B,
CDK4, GTF2H2, HDAC7, CCAR2, BRCA1, RUVBL2, ERCC3, ERCC2, HSD17B4, SUPT5H, ARRB2, CTDP1, GTF2H1, HLA-DQA1, TP53, NEK6, CDK2, POLR2A, ERCC5, RARA, PCGF6, MED21, GTF2H3, CDK9, HSP90AB1,
CUX1
